# phospholipid transfer activity

Organism: Homo sapiens
Source: Harmonizome dataset GO Molecular Function Annotations 2025
Set type: molecular function
Association: gene-molecular function associations from curated gene annotations
Measurement: association by literature curation

Genes (25):
ABCA3 BLTP1 C2CD2L CERT1 CPTP ESYT1 GLTP GLTPD2 MTTP OSBPL2 PITPNA PITPNB PITPNC1 PITPNM1 PITPNM2 PITPNM3 PLEKHA8 PLTP PRELID1 PRELID2 PRELID3A PRELID3B SYCP2 TIPE3 TRIAP1

Link: http://amigo.geneontology.org/amigo/term/GO:0120014
